# Cerebellar vermis atrophy

Organism: Homo sapiens
Source: Human Phenotype Ontology gene annotations

Wasting (atrophy) of the vermis of cerebellum.

Genes with this phenotype in their diseases (66):
- ADPRS (ADP-ribosylserine hydrolase): neurodegeneration, childhood-onset, stress-induced, with variable ataxia and seizures (OMIM:618170, 2/9)
- ARF1 (ARF GTPase 1): periventricular nodular heterotopia 8 (OMIM:618185, 1/2)
- ATXN7L3 (ataxin 7 like 3): Harel-Tora neurodevelopmental syndrome (OMIM:621377, 1/8)
- ATXN8 (ataxin 8): Spinocerebellar ataxia type 8 (ORPHA:98760, frequent)
- ATXN8OS (ATXN8 opposite strand lncRNA): Spinocerebellar ataxia type 8 (ORPHA:98760, frequent)
- BCL11A (BCL11 transcription factor A): Dias-Logan syndrome (OMIM:617101, 1/6)
- CACNA1A (calcium voltage-gated channel subunit alpha1 A): episodic ataxia type 2 (OMIM:108500); Familial paroxysmal ataxia (ORPHA:97, occasional)
- CACNA1G (calcium voltage-gated channel subunit alpha1 G): Spinocerebellar ataxia type 42 (ORPHA:458803, frequent); spinocerebellar ataxia 42, early-onset, severe, with neurodevelopmental deficits (OMIM:618087, 1/4)
- CACNA2D2 (calcium voltage-gated channel auxiliary subunit alpha2delta 2): cerebellar atrophy with seizures and variable developmental delay (OMIM:618501)
- CAPN1 (calpain 1): autosomal recessive spastic paraplegia type 76 (OMIM:616907, 1/1)
- CHD8 (chromodomain helicase DNA binding protein 8): intellectual developmental disorder with autism and macrocephaly (OMIM:615032, 2/5)
- CHP1 (calcineurin like EF-hand protein 1): spastic ataxia 9, autosomal recessive (OMIM:618438, 1/2)
- CNTNAP2 (contactin associated protein 2): CNTNAP2-related developmental and epileptic encephalopathy (ORPHA:163681, occasional); cortical dysplasia-focal epilepsy syndrome (OMIM:610042, 5/34)
- COG3 (component of oligomeric golgi complex 3): congenital disorder of glycosylation, type IIbb (OMIM:620546, 2/2)
- COX20 (cytochrome c oxidase assembly factor COX20): mitochondrial complex IV deficiency, nuclear type 11 (OMIM:619054, 2/2)
- CUL4B (cullin 4B): intellectual developmental disorder, X-linked, syndromic, Cabezas type (OMIM:300354, occasional)
- DAB1 (DAB adaptor protein 1): Spinocerebellar ataxia type 37 (ORPHA:363710, frequent)
- DLG4 (discs large MAGUK scaffold protein 4): intellectual developmental disorder 62 (OMIM:618793, 1/3)
- ELOVL5 (ELOVL fatty acid elongase 5): spinocerebellar ataxia type 38 (OMIM:615957, 7/7)
- FA2H (fatty acid 2-hydroxylase): Fatty acid hydroxylase-associated neurodegeneration (ORPHA:329308, frequent)
- FAR1 (fatty acyl-CoA reductase 1): fatty acyl-CoA reductase 1 deficiency (OMIM:616154, 1/3)
- GJB1 (gap junction protein beta 1): X-linked progressive cerebellar ataxia (ORPHA:1175, frequent)
- GRID2 (glutamate ionotropic receptor delta type subunit 2): autosomal recessive spinocerebellar ataxia 18 (OMIM:616204, 2/2); Autosomal recessive congenital cerebellar ataxia due to GRID2 deficiency (ORPHA:363432, frequent)
- GTPBP2 (GTP binding protein 2): Jaberi-Elahi syndrome (OMIM:617988, 3/3)
- HTT (huntingtin): Juvenile Huntington disease (ORPHA:248111, occasional); Lopes-Maciel-Rodan syndrome (OMIM:617435, 1/1)
- ITPR1 (inositol 1,4,5-trisphosphate receptor type 1): Spinocerebellar ataxia type 29 (ORPHA:208513, frequent); spinocerebellar ataxia type 29 (OMIM:117360, 9/15); spinocerebellar ataxia type 15/16 (OMIM:606658, 9/9); 1 more
- KIF1A (kinesin family member 1A): intellectual disability, autosomal dominant 9 (OMIM:614255, 1/1)
- LMX1B (LIM homeobox transcription factor 1 beta): 9q33.3q34.11 microdeletion syndrome (ORPHA:495818, occasional)
- LRRC7 (leucine rich repeat containing 7): autosomal dominant intellectual developmental disorder 77 (OMIM:621415, 2/2)
- MARS2 (methionyl-tRNA synthetase 2, mitochondrial): spastic ataxia 3 (OMIM:611390, 50/54)
- MME (membrane metalloendopeptidase): spinocerebellar ataxia 43 (OMIM:617018, 2/7); Spinocerebellar ataxia type 43 (ORPHA:497764, occasional)
- NPTX1 (neuronal pentraxin 1): spinocerebellar ataxia 50 (OMIM:620158, 3/12)
- OPA1 (OPA1 mitochondrial dynamin like GTPase): Behr syndrome (OMIM:210000, 2/4)
- PEX16 (peroxisomal biogenesis factor 16): peroxisome biogenesis disorder 8B (OMIM:614877)
- PEX2 (peroxisomal biogenesis factor 2): peroxisome biogenesis disorder 5A (Zellweger) (OMIM:614866, 1/4)
- PIGS (phosphatidylinositol glycan anchor biosynthesis class S): glycosylphosphatidylinositol biosynthesis defect 18 (OMIM:618143, 2/6)
- PIK3R5 (phosphoinositide-3-kinase regulatory subunit 5): Spinocerebellar ataxia with axonal neuropathy type 2 (ORPHA:64753, very frequent)
- PLP1 (proteolipid protein 1): Pelizaeus-Merzbacher spectrum disorder (OMIM:312080, 1/1)
- PMPCA (peptidase, mitochondrial processing subunit alpha): autosomal recessive spinocerebellar ataxia 2 (OMIM:213200); Autosomal recessive cerebelloparenchymal disorder type 3 (ORPHA:1170, frequent)
- PNPLA6 (patatin like domain 6, lysophospholipase): Oliver-McFarlane syndrome (OMIM:275400, 1/1)
- POLR3B (RNA polymerase III subunit B): leukodystrophy, hypomyelinating, 8, with or without oligodontia and/or hypogonadotropic hypogonadism (OMIM:614381, 3/3)
- PRKCG (protein kinase C gamma): Spinocerebellar ataxia type 14 (ORPHA:98763, frequent)
- QARS1 (glutaminyl-tRNA synthetase 1): diffuse cerebral and cerebellar atrophy - intractable seizures - progressive microcephaly syndrome (OMIM:615760)
- RAB3A (RAB3A, member RAS oncogene family): Spinocerebellar ataxia 52 (OMIM:621535, 2/2)
- RFC1 (replication factor C subunit 1): cerebellar ataxia with neuropathy and bilateral vestibular areflexia syndrome (OMIM:614575, 9/10)
- RNU12 (RNA, U12 small nuclear): Congenital cerebellar ataxia due to RNU12 mutation (ORPHA:512260, frequent)
- RPS6KC1 (ribosomal protein S6 kinase C1): neurodevelopmental disorder with spasticity, thin corpus callosum, and decreased brain white matter (OMIM:621460, 1/6)
- SACS (sacsin molecular chaperone): Charlevoix-Saguenay spastic ataxia (OMIM:270550, 22/22)
- SCO2 (synthesis of cytochrome C oxidase 2): cardioencephalomyopathy, fatal infantile, due to cytochrome c oxidase deficiency 1 (OMIM:604377, 1/1)
- SCYL1 (SCY1 like pseudokinase 1): Acute infantile liver failure-cerebellar ataxia-peripheral sensory motor neuropathy syndrome (ORPHA:466794, frequent); acute infantile liver failure-cerebellar ataxia-peripheral sensory motor neuropathy syndrome (OMIM:616719, 3/3)
- SEPSECS (Sep (O-phosphoserine) tRNA:Sec (selenocysteine) tRNA synthase): pontocerebellar hypoplasia type 2D (OMIM:613811, 3/3)
- SETX (senataxin): Spinocerebellar ataxia with axonal neuropathy type 2 (ORPHA:64753, very frequent)
- SLC39A8 (solute carrier family 39 member 8): SLC39A8-CDG (OMIM:616721, 7/7)
- SLC9A1 (solute carrier family 9 member A1): Lichtenstein-Knorr syndrome (OMIM:616291, 1/3)
- SNAPIN (SNAP associated protein): neurodevelopmental disorder with structural brain abnormalities and craniofacial abnormalities (OMIM:621393, 1/1)
- STXBP1 (syntaxin binding protein 1): 9q33.3q34.11 microdeletion syndrome (ORPHA:495818, occasional)
- SYT14 (synaptotagmin 14): autosomal recessive spinocerebellar ataxia 11 (OMIM:614229, 1/2)
- TAF4 (TATA-box binding protein associated factor 4): intellectual developmental disorder, autosomal dominant 73 (OMIM:620450, 1/1)
- TDP1 (tyrosyl-DNA phosphodiesterase 1): Spinocerebellar ataxia with axonal neuropathy type 1 (ORPHA:94124, frequent)
- TMEM240 (transmembrane protein 240): Spinocerebellar ataxia type 21 (ORPHA:98773, frequent)
- TRPC3 (transient receptor potential cation channel subfamily C member 3): spinocerebellar ataxia type 41 (OMIM:616410, 1/1); Spinocerebellar ataxia type 41 (ORPHA:458798, frequent)
- TUBB (tubulin beta class I): skin creases, congenital symmetric circumferential, 1 (OMIM:156610, occasional)
- VPS41 (VPS41 subunit of HOPS complex): spinocerebellar ataxia, autosomal recessive 29 (OMIM:619389, 7/9)
- WDR4 (WDR4 tRNA N7-guanosine methyltransferase non-catalytic subunit): Galloway-Mowat syndrome 6 (OMIM:618347, 2/2)
- WWOX (WW domain containing oxidoreductase): autosomal recessive spinocerebellar ataxia 12 (OMIM:614322, 2/2)
- XRCC4 (X-ray repair cross complementing 4): short stature, microcephaly, and endocrine dysfunction (OMIM:616541)

Identifier: HP:0006855
Synonyms: Atrophy of cerebellar vermis; Atrophy of the cerebellar vermis; Vermian atrophy
Parent terms: is a Cerebellar atrophy; is a Abnormal cerebellar vermis morphology
